Organism: Homo sapiens
Source: Harmonizome dataset DisGeNET Gene-Phenotype Associations
Set type: phenotype
Association: gene-phenotype associations curated from genetic association studies
Measurement: genetic association by data aggregation from genome-wide association and other genetic association studies

Genes (46):
- AKR1B1 (aldo-keto reductase family 1 member B)
- APC (APC regulator of Wnt signaling pathway)
- ATXN1 (ataxin 1)
- CASP3 (caspase 3)
- CCND1 (cyclin D1)
- CDX2 (caudal type homeobox 2)
- CNNM4 (cyclin and CBS domain divalent metal cation transport mediator 4)
- CTNNB1 (catenin beta 1)
- DCLK1 (doublecortin like kinase 1)
- DIABLO (diablo IAP-binding mitochondrial protein)
- DICER1 (dicer 1, ribonuclease III)
- EGF (epidermal growth factor)
- FOXP3 (forkhead box P3)
- GABPA (GA binding protein transcription factor subunit alpha)
- GDF15 (growth differentiation factor 15)
- GUCA2A (guanylate cyclase activator 2A)
- GUCA2B (guanylate cyclase activator 2B)
- IL23A (interleukin 23 subunit alpha)
- IL23R (interleukin 23 receptor)
- IL6 (interleukin 6)
- JUN (Jun proto-oncogene, AP-1 transcription factor subunit)
- KLF5 (KLF transcription factor 5)
- KRIT1 (KRIT1 ankyrin repeat containing)
- MCC (MCC regulator of Wnt signaling pathway)
- MSH2 (mutS homolog 2)
- MSTN (myostatin)
- MT-CO2 (mitochondrially encoded cytochrome c oxidase II)
- MTOR (mechanistic target of rapamycin kinase)
- NAGLU (N-acetyl-alpha-glucosaminidase)
- NBAS (NBAS subunit of NRZ tethering complex)
- NFE2L2 (NFE2 like bZIP transcription factor 2)
- NKD1 (NKD inhibitor of Wnt signaling pathway 1)
- PLA2G1B (phospholipase A2 group IB)
- PLA2G2A (phospholipase A2 group IIA)
- PLB1 (phospholipase B1)
- PPARD (peroxisome proliferator activated receptor delta)
- PTGS1 (prostaglandin-endoperoxide synthase 1)
- PTGS2 (prostaglandin-endoperoxide synthase 2)
- RAB25 (RAB25, member RAS oncogene family)
- SCN7A (sodium voltage-gated channel alpha subunit 7)
- SEPTIN9 (septin 9)
- SPP1 (secreted phosphoprotein 1)
- STK11 (serine/threonine kinase 11)
- TNF (tumor necrosis factor)
- VEGFA (vascular endothelial growth factor A)
- YWHAZ (tyrosine 3-monooxygenase/tryptophan 5-monooxygenase activation protein zeta)

Set: Intestinal Polyps
Link: https://www.disgenet.org/browser/0/1/0/C0021846
